# dTMP kinase activity

Organism: Macaca mulatta
Source: Gene Ontology annotations
Aspect: molecular function
Evidence codes: IBA biological aspect of ancestor; IEA electronic annotation

Catalysis of the reaction: dTMP + ATP = dTDP + ADP.

Genes annotated directly (1):
- DTYMK (deoxythymidylate kinase): enables, IBA; IEA

Identifier: GO:0004798
Synonyms: thymidylate kinase activity
Parent terms: is a deoxynucleoside phosphate kinase activity, ATP as phosphate donor
